# neurodevelopmental disorder with progressive movement abnormalities

Organism: Homo sapiens
Source: GenCC gene-disease validity submissions

Genes (1):
- ACBD6 (acyl-CoA binding domain containing 6): strong (autosomal recessive, G2P) PMID:21937992 PMID:26748517; strong (autosomal recessive, PanelApp Australia) PMID:21937992 PMID:35446914

Identifier: MONDO:0968976
